muscular system
Homo sapiens, Harmonizome dataset TISSUES Text-mining Tissue Protein Expression Evidence Scores

The bodily system that is composed of skeletal, smooth, and cardiac muscle tissue and functions in movement of the body or of materials through the body, maintenance of posture, and heat production. (BRENDA Tissue and Enzyme Source Ontology, BTO_0001485)

Set type: tissue
Association: protein-tissue associations from automated text-mining of biomedical literature
Measurement: association by text-mining

Genes (1649):
INS DNAH8 DMD TNNT2 MYOD1 MB MYOG TNNI3 TPM1 AKT1 RYR1 CS MSTN IGF1 PYGM PLN TTN PYGB PYGL PIK3C2A ACE MYH6 NPPA SOD2 TGFB1
KNG1 PFKM CALM3 CALM2 CALM1 NOS3 EDN1 FN1 GJA1 TAC1 CALD1 MYF5 ACHE MYLK ALB FBXO32 IRS1 CASQ2 INSR CASQ1 TNF UCP3 MGAM MUSK CACNA1S
PPARG CAT MYEF2 DAG1 IL1B RYR2 CD34 MMP2 FGF2 CAV3 CASP3 NPR1 GUCY2C IL6 BCHE MTOR GATA4 SRF DYSF EDNRA CRP ATP2A2 CALCA MYF6 GOT2
SCN4A LPL MMP9 PKLR GPX1 CKM MYOCD LEP JUN SMUG1 PKM GAPDH PDGFB GAA PAX7 ADCY2 HK1 GPX4 GPX5 PCNA UTRN HBA2 TAGLN NEB CD68
PPARA MYH11 DECR1 MEF2C VEGFA CCN2 HBA1 MYBPC1 NOTCH1 MYL2 BMP2 CAPN3 ALPP BAX ALPL ALPG SGCA PDE5A SLC8A1 LAMA2 TIMP1 CAST GLB1 REN NPPB
GOT1 CCL2 MMP1 KCNMA1 VCL RPS6KB1 TP53 PTGS2 UCP2 ATIC QDPR MYL12A NPY GCG VIP APOE PAX3 AMPD1 ADRB2 ACTG1 SMAD2 LMNA ESR1 ADRB1 HSPA4
ATP2A1 SGCD FGF1 FOS TNC NPS PPARGC1A DCN LDHA CST7 MEF2A MYBPC3 EIF4EBP1 ICAM1 PTH DNTT AR STAT3 CD36 CAMP MMP3 RAPSN ACTB KCNJ11 VWF
TPM2 F8 SRC KCNA5 ADM DNM2 CSN3 CAPN2 PABPN1 PLA2G1B FOXO1 CHRNA4 TRDN HK2 MDH2 VCAM1 FABP3 ACYP1 CRYAB SCN5A MTM1 MDH1 HMOX1 RPS6 ACYP2
EMD CKB UCP1 OXTR SIRT1 SMTN CAV1 PPP1R12A CKMT2 KCNJ2 SGCG MAPK3 SLC2A1 ACTA1 SMAD3 DMPK CLCN1 SPP1 PGR AGTR1 TFAM GJA5 YIPF1 HIF1A CSN1S1
NGF CD44 GNE CTSD RYR3 TIMP2 BMP4 MAPK14 PGF MPO CKMT1B BAG2 CSRP3 ENO2 CKMT1A NT5E CTF1 SCARB2 ACTC1 MLX ATP11A CA3 MMP13 GJC1 FKRP
BGN TTR SCARB1 PPP1R14A HADH KCNQ1 TACR2 PGAM2 MYOT NOX4 PLAT CCND1 MYOM2 COLQ NFAT5 KCNJ8 NOS2 CD4 NPPC NKX2-5 IRS2 ENO3 CDH2 TBX5 RAC1
TRPC1 ABCC8 RAC3 PLG ACP3 TSPO G6PD SERPINE1 MYL1 MYBPC2 SST TF PVALB CTSB CDH1 DES FKTN CHAT MAPK8 CHRNA1 ASPSCR1 AK1 MYH7 ADIPOR1 MCAT
F3 PSMC6 KIF21A SYP HCN4 MBTPS1 MEF2D IGF2 VCAN PDE4A MYL3 GSTA1 JAK2 GSTA4 TACR1 TBC1D4 LDLR CTSS ELN GSTA2 GSTA3 MFN2 LAX1 MBNL1 GSN
NOTCH3 NOX1 ANXA5 BPGM EDA GSR SMN2 LDHB PGAM1 IGF1R ACTA2 ADRA1D POLG TLR4 ANGPT1 MSLNL ANKRD1 AVP IGFBP3 FLT1 HDAC5 SGCB EGFR NOTCH4 ADRA1A
PTPN1 DOK7 POMC IDH2 CCK ACACB MYRF MYH2 NR3C2 CXCL12 FKBP1A PPARD GYG1 LIPE PDGFRB UTS2 TH MYH1 GHRL IL1A HDAC4 BGLAP EIF4E FTH1 HBEGF
NR3C1 CMA1 MMP14 FST BAG1 EEF2 OBSCN GAL MME LOX MYLK3 COL1A2 HMGCR F2 TNMD SMN1 AKT2 FTL ANK1 TRPV1 NFKBIA GSK3B TRPC6 RUNX2 THY1
ADA AKR1B1 COL1A1 ZFPM1 AGT WT1 TPI1 CNBP EDN3 PMP22 THBS1 AMPD3 TBC1D1 ACAN CA2 TGFB3 EGR1 ADORA1 GFAP SELENON TRIM63 SMAD7 PTEN IGFBP5 PKP2
HDAC9 PTPA KDR RETN APOB P2RX1 HSP90AA1 KCNE1 ADIPOR2 NOS1 CHKB FXYD1 ETV3 NCAM1 ISL1 F9 CDK2 PGK1 ILK SCN8A CDKN1A CREB1 CASP8 AGL ADO
GYS1 NES ITGA2 PTGIR BNIP3 SLC27A1 SLN RNASEH2A COMP PDGFA FOXO3 KCNA4 BMP7 GRP CXCL8 GRK2 F2R SLC16A3 MLN SREBF1 HTR3A CNN1 TGFB2 TRIM72 CASP9
COX4I1 EIF4G1 NFATC3 ITGA2B SEBOX SCD ERBB2 CHRNE TRPC3 SELP GNAQ SLC16A4 KRT7 CAMK2G TNNI1 PARP1 STIM1 FASN LDHC CNTF LDHAL6A PNPLA2 S100A1 PDE8B SCN3A
PROM1 RDH11 PTGDS GBE1 TNNT1 S100A4 UCN SOCS3 TSC2 NTS PXN ADRB3 MGP PNMA2 TNFRSF1B ACTN2 PDGFRA FGFR1 LDB3 DSP CALR MET CFL2 PTPN11 IL10
CAMK2B ADRA1B DUX4L6 MYH3 BCL2 NRF1 NTF3 ELP1 PTHLH SLC18A3 STK11 HADHA GHR HSPA1A BCL2L1 BDNF ACE2 ALDOA RCAN1 PRKG1 PRKAG3 DLL1 GH1 PLAU SHH
CDK4 ACTG2 NOG NRG1 HRAS TNFRSF11B FLNC EIF2AK3 TWNK MLANA JPH2 HCN2 TIMP3 TRPC7 LAMB2 SELE MYH4 CDH5 HAND2 TBX1 ROCK1 CASK FBP1 CYBA CTSL
MNX1 TBXA2R LDHAL6B BECN1 ANO1 CNR1 KCNH2 ITPR1 MLC1 GPI LYZ CAPN15 ESR2 PPP1R3A HSPD1 CD79A CPT2 GLUL KRT5 ITPR3 DCD TNNT3 GATA6 FXN HLA-DOB
BMPR2 ITGA7 OGDH FBN1 TNNI2 KRT14 IL1RN ANKRD2 SLC25A4 TRPC4 SYNM MLNR ACO2 TPM3 GDNF TXN G6PC1 IGFBP1 CBS LEPR KRT8 TIMP4 NPR3 ROCK2 PTGS1
COL6A1 CRAT JUP SPARC SOX9 ROCK1P1 S1PR2 RPIA AOC2 GNA11 ZHX2 SIX1 CST3 KIT PRKN MAPT VDR EDNRB KMT2A GJA4 SACS GNA15 AOC3 APLNR MLYCD
KCNA2 TERF2 MYL12B PDYN IAPP TNFRSF1A PPP1R1A ACADVL COL6A2 PTPN3 ITGAM F2RL1 CALCRL DUX4L8 OGT FABP4 ALDOB CYP2J2 SSPN KCNC1 PFN2 PRKD1 APOA1 AAAS KLF4
RB1 PPIF TGFBR2 AGAP2 ELANE NMT1 NFATC1 HMGB1 ASPH FASLG CDKN2A GUSB OLR1 POMT1 TRPV4 ANGPT2 PTGER4 TBX18 STAT1 FMOD CDKN1B ANO5 B3GAT1 TRPM4 AGER
DPP4 CELF1 CPT1A CTRL GCK ALDOC KCNJ5 UBE2H NGFR RING1 NAV1 ANK2 SMAD4 COL3A1 IGFBP2 SIRT3 MRTFA HRH1 GRB2 SKI AMH SERPINC1 ORAI1 POMGNT1 MYLK2
MYH9 RGS2 CABIN1 SHBG NAMPT CD59 MMP7 DBH MIF CRH LAMP2 FHL1 TLR2 CDC42 CHRM3 PHF12 MYOZ1 HAND1 CTH PTCH1 SPTB TES PCLAF SLC2A4 FNDC5
HSF1 MCM8 LGALS3 SELENOW SUCLG2 COL6A3 KCNJ4 GAST FGFR2 RPTOR MCAM PLIN5 PFN1 DMRTA1 SIX4 VASP ALK PRKAG2 KCNE2 LBX1 ARHGEF12 VCP H3-3B H3-3A MYOM1
KCNN3 TGFBR1 ACVR2B CCR2 BMP2K RAMP2 SRI P2RY2 IL17A MAP1LC3B PLA2G4A SOD3 H3-7 PDE3A SERPINH1 CSF2 KCNJ12 PRG4 RAMP1 SURF1 ADSS2 PPP3CB FOXO4 CAPN1 FGF21
TYRO3 SDC2 TYMP PDE4D MESP1 SLC9A1 CALB2 SDC4 TEF DLK1 PTGIS FGF6 TNS1 ID1 TACR3 EFS ANG SDF4 IKBKB PLIN1 SCX TBX20 SYPL2 MYL6 MSX2
CHRND CHGA ECE1 SLC25A16 ETFDH DDIT3 TNFRSF12A PFKFB3 GJB6 CASR RAC2 RGS5 SNTA1 PFN4 UBE2K SP7 ERBB4 MYPN NPTX2 KLF10 LUM MPZ PAPSS1 NANOG YY1
RRAD COG2 MEOX2 MYOF PPIG GGT1 LPA ADAM12 FRG1 TMOD4 LAP3 FGF7 BSG KLF5 GLE1 MYH8 AMPD2 RGS4 MYOZ2 CACNA1C CD163 GLS2 P2RX3 POMT2 KRT20
SCO2 MYH10 TAFAZZIN SCN1B CAV2 FGFR3 TNXB TNXA CRHR2 CTNNBIP1 PTGES TCAP HSPA8 SIX5 POTEI JAG1 GLS SPHK1 GDF7 FLNA LHB SEPSECS AKAP1 AMY2A SMYD1
RIPK4 TBX2 C5AR1 ACT EPO NR4A3 HAS2 ADCY6 MAPK7 ESAM CSRP2 COMT IL18 CD40LG CDH11 PDPN CLCN3 BIN1 POTEF MKI67 SRL PTPN12 TBXAS1 WNT3A EPHX2
APPL1 SP1 CCN1 HSPB2 PLEK UNC45B MECOM FRY CHRM2 PRRC2A MBD5 IL4 MMD PTPRD HGS HCRT NEBL PRSS21 KLK1 ID2 SLC2A2 LGALS4 GDF11 THBS4 TMSB4X
FGD1 MMP8 CDKN1C NF1 BBOX1 PAK1 CXCL10 HSD11B1 KAT2B MAP2K3 KIN BDKRB2 MAP4 TRPC5 IL2 MYBPH MDM2 CYP11B2 DSG2 ANXA6 ANXA7 CAVIN1 IL15 PPP3CA COL18A1
TG SIRPA COL5A1 CEBPD TMOD1 HMGA2 HEY2 KCNE3 RBPJ MAP3K5 TRPM7 NFE2L2 THBD KLF15 VEGFB TSKU MIR21 KCNA1 NGDN TAP1 ITGB1 B2M SNTB1 PLA2G2A MAP2K1
HSPB8 CARD17P DUOX1 ST8SIA2 PIK3CG ODC1 MFN1 BDKRB1 AMPH MSC HRH2 PER2 MRTFB NTF4 DGAT1 MYL11 GDF5 KCNQ5 CACNA1G OPRM1 GHSR CHRNB1 SERPINB3 FHL2 HEY1
EXT1 RHEB S100A9 PTBP1 S1PR1 TJP1 CAPNS1 ATG7 PPP1CA FSTL3 MMP10 ESRRA OPA1 BCS1L PER1 REL XDH TUBA1A KAT5 IGF2R XIRP2 CFTR ELOVL2 IGHMBP2 GDF6
PYY ANGPTL4 EIF2S1 TRH DUOX2 KCNMB1 PITX2 NMU GAPDHS ITGB1BP2 MTMR14 CP TRIM32 LATS2 PLIN2 RBP4 S100B ERG JPH1 TBK1 VLDLR ENO1 CARD16 TFRC DDIT4
RAMP3 HPR FOXK1 TNFSF13B KCNN4 EWSR1 MIR133B ATP2B1 SIK1 CCL5 MIB1 STAT6 HJV CXCL1 GCH1 PDLIM3 PLCG1 IGLV2-8 ATP2A3 S1PR3 FAT1 FUT4 VIM EPM2A ITGA4
HP ALDH2 UGP2 MBNL2 MAPK1 ZNF135 HDAC1 ELAVL1 CCNA2 AHSG FGF4 HGF HSPB1 HRC EEF1A1 TRIM55 XIAP CTSC ADK EDN2 UBA52 MAPKAPK2 CYP27A1 TCF21 FURIN
TBX6 NFATC4 GAD2 TBX3 DNM1L NPTXR CLEC2B BMPR1A PURB GSK3A VDAC1 MIR145 LGALS1 MSX1 SOCS2 HMOX2 MPIG6B FGF23 PPP1CB DGUOK PHOX2A GAP43 CCL3 LSR PPP2CA
AKAP7 GATA5 IGFBP4 GNRH1 PHB2 ADGRV1 ADSL OXCT1 MBP MYD88 STX4 SOX2 AIFM1 ATP4A CSNK2B CACNA1H BIRC5 NR4A1 ATP12A FGFR4 FUT2 PPIA MAPK9 ATG5 SGCE
HAS1 SERPINA4 CLCA4 SERPINB6 ATP6AP2 NID1 ENTPD2 SLC6A7 PKN1 GDF15 HARS1 GYS2 KCNIP2 TMEM43 ACTN1 CD38 FBN2 ACKR5 GPER1 HTR1A ADCYAP1 KRT18 PRIMA1 AQP4 SUCLA2
HSPB6 APOLD1 BMAL1 RPS6KA1 CDH13 PRDX5 ATF6 IL13 APP PPY SHC2 EPOR LYVE1 PIDD1 ARHGDIA PI3 ULK1 FH PIK3CB NDUFA1 ADAM33 IFI30 CLCA1 FGF10 SAR1A
P2RX2 ATP5PO IDE KL FBXO17 SLMAP MMP12 BMP6 CA5B ADAMTS5 CYSLTR2 CXCR4 CD55 ACKR1 CLCA2 ARRB1 POPDC1 LPP LRP4 GLP1R AFP SLC16A1 IRX4 SMPD2 CCKAR
GAS6 SELL CRHR1 JMJD6 ERBB3 SLC38A2 PRNP DTNB PPM1G WNT11 EEF1A1P6 COL4A6 CLEC10A BMP10 AHR INPPL1 THBS2 GJB1 TERT GSTM2 PROS1 HDAC2 FOXP2 UBE2S SLC2A4RG
CXADR UCN2 CHRDL1 RET HCN1 HLA-C DDR2 CCR5 UTS2R RALA PC FSTL1 CD40 NLE1 ACACA LMNB1 FGF5 ARF3 PRF1 ZFPM2 MAP2 BAG3 CORIN CMYA5 MON1A
BCAT2 HLA-B LBR TGM2 PTPRC INA RAP2B CD47 CR1 RAB1B AQP1 SARS1 LARS1 ADAMTS4 IMMT MMUT LATS1 RTN4 CISH PPP1CC SIRT2 RFXANK BCKDHA PTN WNT1
TSPAN7 TPTE PDGFC SLC3A2 C16orf82 ID3 ITGA5 CTSK BMP1 COX7A1 C3 ADORA2A FUS ABCC9 KCNAB1 MYO5A CFD PITX1 KCNJ3 SELENOS EHMT1 KRT19 MAPK11 KLK3 TRPM8
SYNPO2 GABBR1 ATF3 TFPI SLC17A5 CYGB PGC LPIN1 CTSH TBP APAF1 GRK5 SMAD5 AHNAK NKX6-2 EEF1A2 PDE3B PTS GPR83 JSRP1 XIRP1 PTGFR CHRNG NT5C1A KCNQ4
TRIM37 STX8 HSD11B2 CTNNB1 PGRMC1 TSHR COQ9 MTO1 CD99 HAS3 DGKZ TFE3 F7 PDE1A MED12 IFNA1 OSM TXNIP TRPV2 CEBPB ATP2C1 CFL1 HYLS1 CREBBP NME2
CSRP1 CADM1 ANK3 TIE1 CLEC3A RBMS1 MYC DNASE1 STXBP3 XBP1 IGFBP6 SIRT6 CAPN10 IGLL5 DICER1 CNOT2 WFIKKN2 CDK9 CAMKK2 EXTL1 HBD SLC25A19 TCF3 CRIP2 RAPGEF3
HAMP SLC25A20 PLCL1 TLR3 PPT1 TEAD1 SYNE1 FSCN1 SMAD9 NEUROD1 TP63 ANXA2 SRY DSC2 CCL11 VEGFC ATF4 SFRP2 SLC8A2 DIABLO RICTOR HNF4A PTH1R NEXN TADA3
RGS3 TARDBP ART3 GABARAPL1 WNT5A RPS6KA5 CX3CL1 P2RX4 AKAP13 GDAP1 HBB LNPEP CCL13 PPP1R2 CDK5 TAT ABCA1 IARS1 FTO CTTN PHKA1 GNAS RHOQ BCL2L11 PFKL
FRMD6 GZMM SEMA3A PDK4 RRM2B FGF8 GYPA GPX3 SRCIN1 USP5 TNFSF10 HPGDS IFNB1 CCND2 NRP1 FRZB HAT1 MKX ZNF484 ADAMTS3 GLI1 CLEC2A CSK GPT PHB1
EPB41 PLEC EIF2B5 LIPC MTMR1 KCNK2 LCK CACNG1 CALB1 FBLL1 IRF6 PTK2B CLOCK COX5A GK SQSTM1 CHI3L1 VAMP3 OMD AMD1 PAX2 PPBP DYRK1A TRAF6 ATG12
SIX2 P2RY6 FBL SNTB2 REXO2 ADAM17 ACADS ACTN4 CTSA HM13 PDGFD ENPEP NDUFB9 PDE1C M6PR DAND5 GATM GRB10 GLRA1 KCNIP4 GHRH SERPINB1 UBR5 PLA2G10 RCAN2
SPG7 ISCU TNFSF11 VGLL2 GPC1 PADI4 OGN COX6A2 RPE65 COQ2 THRA ARHGEF1 SHF CX3CR1 SERPINE2 LIPG PLA2G6 YME1L1 NMS CA1 ACVR1 P4HB SMURF1 MEOX1 CKLF
GPIHBP1 CDON SDC1 MMP25 SMARCA4 ITGB3 CXCR2 PKD1 RXRA SMO GGT2P ETS1 WRNIP1 PGM5 PPP3CC TNPO3 EIF3F DKK1 MBNL3 PNOC SOX6 PTK2 TRPA1 NDUFAB1 ZYX
PAPPA MARCKS PRL EZR DVL1 PIK3C3 MGAT4C PDP1 DPT JAK1 MARK3 PRTN3 BCAT1 MAOA PF4 KCND2 SIRT4 AIF1 EGLN3 COL2A1 SLC4A4 LIFR NME3 IGLV2-14 CIB1
CRIP3 MYH7B FBLN5 CTNS RELA APOC2 DAPK3 KCNA6 PRDM16 HEXA ADAMTS1 AASS OSTN SLC6A2 SMPD1 PPP2CB TRIM54 FADS2 RBFOX1 P2RX7 NR1H4 TEAD4 IDH1 GAMT
